Organism: Caenorhabditis elegans
Source: Alliance of Genome Resources disease annotations
Evidence codes: IEA electronic annotation

Associated genes (3):
- mca-1 (Plasma membrane calcium-transporting ATPase mca-1): implicated via orthology, IEA based on ATP2B2 (Hsa)
- mca-2 (Calcium-transporting ATPase): implicated via orthology, IEA based on ATP2B2 (Hsa)
- mca-3 (Calcium-transporting ATPase): implicated via orthology, IEA based on ATP2B2 (Hsa)

Disease: autosomal dominant nonsyndromic deafness 82
An autosomal dominant nonsyndromic deafness characterized by onset of rapidly progressive bilateral sensorineural hearing loss usually early in the first decade that has material basis in heterozygous mutation in the ATP2B2 gene on chromosome 3p25.1.
Identifier: DOID:0070603
Synonyms: ATP2B2-RELATED PROGRESSIVE HEARING IMPAIRMENT; autosomal dominant deafness 82; DFNA82; HEARING LOSS, AUTOSOMAL DOMINANT 82
Parent terms: is a autosomal dominant nonsyndromic deafness
